NCI-H1944
Homo sapiens, Harmonizome dataset Klijn et al., Nat. Biotechnol., 2015 Cell Line Gene CNV Profiles

disease: adenocarcinoma; non-small cell lung cancer (lung primary) (Cell Line Ontology, CLO_0008032)

Set type: cell line
Association: gene-cell line associations by copy number variation of gene across cell lines
Measurement: copy number variation by microarray

High copy number (634):
LINC01289, MIR124-2HG, MIR124-2, LOC401463, BHLHE22, TTPA, GGH, CYP7B1, NKAIN3, MRPL15, LYPLA1, FAM110B, LOC100507516, ATP6V1H, SNORD54, RPS20, LOC286178, YTHDF3, TCEA1, RGS20, RNU105C, MOS, TOP1MT, RP1, LOC100287651,
LOC100505739, LOC100505718, LY6E, SSR2, GTSE1, MIR221, MIR222, NSMAF, LOC100507316, ZNF696, GLI4, RHPN1-AS1, LOC286189, RHPN1, GTSE1-DT, JRK, TRMU, ARC, LY6E-DT, C8orf34, MAFA, ARHGEF2, SDCBP, PREX2, MIR4470,
PKDREJ, PPARA, TTC38, CYP11B2, SULF1, CDPF1, UBXN2B, EYA1, CYP7A1, TERF1, LYN, SBSPON, RXFP4, LOC100288310, PSCA, KCNB2, ZC3H3, PRR34, PRR34-AS1, LINC00899, LOC392232, SLURP1, THEM6, CA1, LYPD2,
CA2, CA3, MSC, RBIS, LOC100507258, LYNX1, LOC100288181, LY6K, LY6D, MIRLET7BHG, MIRLET7A3, MIRLET7B, MIR4763, MIR3619, CA13, TRPA1, TRAM1, GML, LOC730668, CYP11B1, MAPKAPK5-AS1, MRPS28, PEX2, E2F5, LOC100132891,
TPD52, PTPN11, HECTD4, TRAFD1, MAPKAPK5, DNAJC22, NAA25, IMPA1, SLC10A5, ZFAND1, LOC286190, MGAT4C, TMEM116, ERP29, MIR3657, ADAM1A, XKR9, LRRCC1, MTDH, TMPO, PLAG1, RDH10, RPL6, RPL7, KHDC4,
UBE2W, SNORA80E, SCARNA4, RIT1, LINC01300, LY96, C1QL4, TROAP, LACTB2, HEY1, TMEM70, ELOC, LOC100335030, SYT11, CHMP4C, STAU2-AS1, SLC25A3, SNORA53, MROH5, TMPO-AS1, LOC643770, SLC9A7P1, STAU2, CNBD1, MIR4303,
MIR4495, SNX16, SCYL2, MIR1827, ACTR6, IL7, LOC100130301, ATP2B1-AS1, ATP2B1, RALYL, ALX1, RNU6-36P, NEDD1, PI15, PKIA, ZC2HC1A, POC1B, DEPDC4, GOLGA2P5, BTG1, FGD6, LINC01619, GPR20, CHPT1, FABP12,
SYCP3, NR2C1, PTP4A3, GARIN6, LAPTM4B, IKBIP, DCAF4L2, FABP9, CFAP54, DUSP6, APAF1, PMP2, GLT8D2, BLTP3B, GALNT4, POC1B-GALNT4, HCFC2, UTP20, SNRPF, FABP4, RASSF9, OR6C3, GNPTAB, CNGB3, CCDC127,
OR6C1, LRRIQ1, PLEKHG4B, PPP1R12A, NTS, CLLU1-AS1, CLLU1, MYBPC1, TDG, CCDC38, CEP83, PDCD6, LOC732360, STMN2, UQCC6, OR6C75, OR6C65, METAP2, SPIC, LOC728084, MYF6, OSBPL8, MYF5, SLC5A8, NFYB,
LRRC14B, DRAM1, LOC100507616, NDUFA12, ESRP1, ARL1, BBS10, CSRP2, NTN4, CRISPLD1, HSP90B1, ZDHHC17, OR2AP1, CRY1, MTERF2, TMEM263, USP44, MIR3652, ANO4, TSPAN19, SDHA, RAD54B, LOC100288748, OR6C70, OR6C76,
OR6C2, CEP83-DT, AMDHD1, ACSS3, LOC727803, SPATS2, LIN7A, ANKS1B, VIRMA, KRT7, VEZT, OR6C68, MIR331, MIR617, PGAM1P5, PPFIA2, FSBP, SLC16A7, E2F7, USP15, OTOGL, MIR3685, DECR1, CALB1, MIR618,
KCNC2, SMUG1, MMP16, LOC100507377, LINC02381, GLYCAM1, LACRT, DCD, NAP1L1, DPY19L4, LINC02874, LINC00592, NBN, CBX5, HNRNPA1, MIR3198-2, PPP1R1A, LOC100652897, NFE2, KRT80, MUCL1, OR6C4, MIR4699, OSGIN2, PABPC1,
FLJ12825, LOC100240734, LOC100240735, RIC8B, KRT81, PDE1B, LINC00534, YWHAZ, PHLDA1, MIR148B, MON2, ATXN7L3B, NCKAP1L, TXNRD1, ITGA5, CAPS2, SNX31, GLIPR1L2, GLIPR1L1, COPZ1, EID3, KRT86, LOC100509764, COL2A1, KRT83,
GPR84, GTSF1, ANKRD46, SLC26A7, RIPK2, VDR, TMEM106C, ZNF385A, HNF4G, GXYLT1, HPYR1, AMIGO2, GON4L, PCED1B, PCED1B-AS1, KCNV1, DNAAF11, GLIPR1, KRR1, MIR4698, MIR371A, MIR371B, MIR372, MIR373, SYT1,
PHF20L1, SLC2A13, DPY19L2, MIR1323, MIR512-2, MIR512-1, MIR498, TMEM71, MIR527, MIR519A1, MIR521-1, MIR516A1, MIR520H, MIR1283-2, MIR516B1, MIR522, MIR517C, MIR518A2, MIR518D, MIR519A2, MIR516A2, RICTOR, RACGAP1P1, KIF21A, LINC00938,
TRHR, DERL1, MIR520E, MIR520F, MIR515-1, MIR519E, MIR520A, MIR519C, MIR1283-1, MIR515-2, SLC9A7, ARID2, KRABD4, ENY2, MIR4494, SLC38A4, ADAMTS20, DBX2, CHST7, ZNF674-AS1, ZNF674, MIR519D, MIR518C, MIR526A1, MIR517A,
MIR520C, MIR521-2, MIR524, MIR518F, MIR519B, MIR520B, MIR525, MIR523, MIR518B, MIR526B, MIR520D, MIR517B, MIR518E, MIR516B2, MIR526A2, MIR518A1, MIR520G, SCAF11, NUDCD1, ABCD2, TMEM74, CNTN1, ZFPM2, CMBL, PTGER4,
A2ML1, CPNE3, TTC33, SACK1A, PRKAA1, LRRK2, REDIC1, SACK1A-AS1, SNORD72, RPL37, LOC100506548, C8orf76, MIR4663, FLJ32255, LOC730974, MUC19, ALG10B, RAP1B, SNORA70G, RIMS2, LOC100132356, LOC153684, LOC648987, PHC1, CCT5,
ANXA2R, CSMD3, RIMKLB, HELB, LOC100507250, ZHX1-C8orf76, CARD6, LOC100506639, GRIP1, IRAK3, M6PR, TBC1D31, DSCC1, MFAP5, TAF2, AICDA, SELENOP, CCDC152, ZBTB35, ZHX1, KLRG1, ATPSCKMT, WASHC3, MROH2B, LLPH,
TMBIM4, C7, DNAJC21, RNY5, NIM1K, NNT-AS1, LINC00612, NUP107, SLC35E3, RAD1, BRIX1, NUP155, CEACAM22P, A2M-AS1, CEACAM20, A2M, MTBP, SNTB1, TTC23L, COL14A1, DEPTOR, FBXO32, CNOT2, MIR2053, CPM,
NTAQ1, ATAD2, MIR548D1, MIR548AA1, PAIP1, WDR70, RAB3C, DDX12P, MRPL13, LOC728715, C5orf34, RAI14, OVOS1P, DUXA, SLC17A8, MDM2, ZNF543, LRP6, LOC100653225, ZNF180, LOC100506248, UTP23, KLRB1, TMEM267, RAD21,
MIR3610, RAD21-AS1, CELSR1, MIR29C, ZNF805, PZP, CLEC7A, MIR29B2, ZNF229, RP2, ZNF460, MARCHF6, LOC642846, ZNF264, AURKC, ZNF285, CPSF6, MIR1279, HMGCS1, LINC00987, MIR1244-3, PZP2P, CCL28, CLEC1A, CLEC4D,
LOC374443, IQSEC3, ALDH2, NAV3, RGS9BP, KCNMB4, LOC100288778, FAM138D, CLEC4E, SLC6A12, CLEC2D, RAB3IP, SLC6A13, LOC148696, LOC729915, ZNF112, NUDT19, PRDM9, MYRFL, CD69, LYZ, ASPH, LOC340107, CLECL1, LOC574538,
YEATS4, SLC7A9, COLEC10, MAGOHB, KLRF1, TDRD12, TAFA2, CEP89, LOC100507330, PTPRB, TNFRSF11B, CLEC9A, RERG, FLJ21369, STYK1, YBX3, KLRD1, RERGL, ADIPOR2, GPI, CLEC12B, GARRE1, CLEC1B, KLRA1P, CD34,
INTS7, LSM14A, CDH18, PURPL, LINC00942, HCN1, PDCD2L, DTL, KLRK1, KLRC4-KLRK1, KLRC3, KLRC4, RPL21P28, KLRC2, G0S2, HAS2, UBA2, SNTG1, MGST1, MIR3649, FBXL14, CDH9, HAS2-AS1, CDH10, FAAP24,
KLRC1, CENPF, MIR3122, CAMK1G, MARK1, WTIP, ABHD17AP3, ZNF302, LOC100293044

Low copy number (727):
BRME1, MIR24-2, MIR23AHG, ZSWIM4, RLN3, RFX1, DCAF15, CC2D1A, PODNL1, MIR27A, NIBAN3, NANOS3, ARHGEF18, MIR23A, MIR181D, MIR181C, YJU2B, C19orf53, MRI1, SLC27A1, PGLS, FBN3, LOC100128573, UBL5, FBXL12,
CCL25, INSR, IL27RA, PIN1, LOC100505555, ZNF846, CELA3B, MIR3675, RNU1-2, CROCC, ZNF812P, ZNF562, ZNF561-AS1, ZNF561, ZNF833P, SH2D5, ZNF627, LOC100506801, ECE1, ZNF440, ZNF439, ZNF823, ZNF491, ZNF441, HNRNPA1P10,
SDHB, LRRC38, UQCRHL, SPEN-AS1, ZNF121, MTOR, ZNF564, FBLIM1, KLHDC7A, CELA3A, TEX46, EXOSC10, ZNF709, SRM, ZNF799, ZNF443, ZNF433, ZNF763, ZNF442, ZNF700, ZNF563, ZNF878, ZNF436-AS1, ZNF844, KDM1A,
ZNF625, ZNF788P, ZNF625-ZNF20, ZNF20, LUZP1, HTR1D, MIR3115, MIR4419A, ZNF44, TMEM82, SLC25A34, MTOR-AS1, ANGPTL7, CD70, ZNF136, ZNF436, IZUMO4, OR7D4, OR7D2, OR7E24, ZNF559-ZNF177, ZNF426, ZNF177, ZNF560, ZNF266,
ZNF699, ZNF559, ATP13A2, ATP13A1, MFAP2, PRDM2, ZNF69, PDPN, HP1BP3, LDLR, HNRNPR, CSNK1G2, MOB3A, ZNF101, ZNF14, LOC100287160, BTBD2, CSNK1G2-AS1, CTNNBIP1, RPSA2, LINC00663, LOC100505851, ZNF726, ZNF682, ZNF93,
ATP8B3, KLF16, ZNF90, MKNK2, REXO1, LOC100288123, EIF4G3, ZNF506, SCAMP4, ADAT3, ABHD17A, ZNF253, MIR1909, NMNAT1, RBP7, LZIC, MIR5697, HAVCR1P1, ZNF91, ZNF486, MIR1256, ONECUT3, ZBTB7A, POLR2E, ZNF730,
PIAS4, ZNF254, ZNF728, ZNF429, LINC00664, IPO5P1, LOC374890, GOLGA2P9, LOC641367, ZNF43, ZNF100, ZNF729, ZNF98, LINC01233, ZNF492, GPX4, GMIP, ZNF99, ZNF493, ZNF738, ZNF724, ZNF257, ZNF208, ZNF676, APC2,
RPS15, UQCR11, C19orf25, SPEN, MEX3D, TCF3, MBD3, REEP6, ADAMTSL5, PCSK4, PLK5, ZNF681, ZNF737, LOC400682, ZNF708, COLGALT1, ZNF675, ZNF626, ZNF85, SMARCA4, MIR1270, CERS4, ZNF430, ZNF431, ZNF714,
UBE4B, MUC16, PADI2, DAND5, NFIX, GADD45GIP1, KIF17, MICAL2, SBNO2, RAD23A, DCHS1, ZNF826P, CALR, FARSA, SYCE2, MIR5695, GCDH, RTBDN, RNASEH2A, KLF1, PADI1, ABCC8, MAST1, BMAL1, RDH8,
MIR5589, PAX7, DHRS3, PRDX2, DNASE2, UBR4, MAP2K2, JUNB, TAS1R2, LYL1, TCEA3, MIR5684, ARHGEF19, LILRA6, HAUS8, BEST2, EPHB2, ADGRL1, COL5A3, LINC01141, DISP3, GET3, GALNT18, C3P1, LOC100507373,
HOOK2, AADACL3, TRIR, TNPO2, SNORD41, OR5P2, VWA5B1, DNAJB1, PRKACA, ASF1B, EPHA2, SAMD1, PLEKHM2, TMEM51-AS1, DDOST, DKK3, PINK1, CSNK2A3, MIR639, UNC13A, MIR4253, FBXW9, LOC648044, PTGER1, PLEKHA7,
DDX39A, TECR, DRAXIN, ADGRE5, GIPC1, IFFO2, C19orf67, KAZN, PKN1, DHPS, LOC400743, SLC25A42, ARMC6, BORCS8-MEF2B, CACNA1A, KIAA2013, SUGP2, MEF2B, TMEM161A, CDA, BORCS8, ACTL8, AMPD3, MAD2L2, OLFM2,
SNRPGP15, LOC113230, AADACL4, DDA1, RFXANK, NR2C2AP, MIR4684, PEX11G, ALDH4A1, WDR83, PRAM1, PLOD1, MRPL34, FBXO2, TRMT1, MIR1290, INSC, SUGP1, NCAN, MFN2, C1QB, PALM3, HAPLN4, TM6SF2, GTPBP3,
ANO8, NPPA, NPPA-AS1, NPPB, LOC100128568, CASZ1, MYO9B, MIR4695, FBXO44, RANBP3, FBXO6, MAU2, FHAD1, C1QC, ANGPTL6, PPAN-P2RY11, SHFL, MIR640, PPAN, SNORD105, SNORD105B, CFAP107, ALPL, RNU5E-1, OLFML1,
ELAVL3, P2RY11, TRIP10, EPS15L1, CALR3, FAM131C, SH2D3A, TPM4, LINC00905, PLVAP, RAP1GAP, HSPG2, CLCN6, EIF3G, ODAD3, PRKCSH, DNMT1, ZNF414, GATAD2A, AP1M1, PADI4, HSH2D, FAM32A, CIB3, TMEM51,
HNRNPM, C19orf44, WDR83OS, RFX2, RGL3, ABHD8, PPFIBP2, RAB3D, PADI6, PLPPR2, TMEM205, CCDC159, DMRTA1, RAB8A, EPOR, SWSAP1, HTR6, NACC1, IGSF21, PRAMEF12, MAN2B1, C1QA, IRAG1, ZNF653, CYB5R2,
MYO1F, LMO1, TSPAN16, TMEM59L, ID3, LINC00661, NBL1, ECSIT, CAMK2N1, CHERP, GPR108, RASSF10, KLHL26, ASAP3, MIR3188, JUND, ARHGEF10L, CRLF1, TMCO4, IER2, MUL1, C3, STX10, LSM4, KCNJ11,
FAM43B, TNFRSF8, MPV17L2, IQCN, ADAMTS10, RAB3A, OR1I1, IFI30, WNT4, REX1BD, CNN1, MIR4632, PLA2G2C, UBXN10, ANKLE1, TEKTL1, MIR5691, CAPZB, EIF3F, PIK3R2, CDKN2D, EFHD2, MIR4299, RPL27A, MAST3,
CDC37, MIR1181, MICOS10-NBL1, S1PR2, AKAP8, CPAMD8, RASAL3, WIZ, MIR1470, PGPEP1, E2F2, PDE4A, SNORA3A, SNORA3B, KRT8P41, RNU1-4, MST1L, FAM231C, KRI1, NDUFB7, BABAM1, PADI3, BST2, TNFSF9, ICAM4,
ICAM5, UBIAD1, SYDE1, ANGPTL8, MIR4322, DENND2B, PDE4C, HACL2, ELOF1, CASP14, LOC729966, LOC644083, DOCK6, MST1P2, RNU1-3, CROCCP2, FAM231A, NBPF1, AKAP8L, ESPNP, S1PR5, FAM231B, AP1M2, TYK2, USHBP1,
ICAM1, XAB2, PCP2, PET100, LOC440570, CAMSAP3, MIR1238, ATG4D, UBA52, PGLYRP2, MIR3189, TSSK6, TNFRSF1B, BRD4, CPLANE2, SLC35E1, NR2F6, OCEL1, STXBP2, PARVA, SPON1, ILF3, ILF3-DT, LDLRAD2, LYVE1,
MRPL4, GDF15, KXD1, MASP2, IRAG1-AS1, SLC44A2, QTRT1, MAP1S, PLA2G2D, MVB12A, USE1, VAV1, CRTC1, NDUFA13, SNORA59A, PLA2G2F, TNFSF14, KANK2, MCEMP1, C19orf38, SLC1A6, ELL, LRRC25, DNM2, ISYNA1,
SSBP4, FKBP8, TMED1, MIR4418, CLCNKB, NOTCH3, RCC2, TMEM221, ARHGAP45, RETN, MIR4748, MIR199A1, MIR638, FCHO1, KLF2, MIR3972, CARM1, MED26, UCA1, LPAR2, TMEM38A, SMIM7, LINC00958, OR51D1, LOC100506258,
CIROZ, EMC1, KEAP1, KDM4B, YJEFN3, ZGLP1, EPHX3, MDS2, CTRC, TEAD1, CYP4F12, RNU1-1, MIIP, FDX2, YIPF2, TIMM29, NXNL1, PBX4, CYP4F11, IL12RB1, ZNF317, MICOS10, RAVER1, ICAM3, TRAPPC5,
CYP4F8, FUT5, FUT3, CILP2, ARRDC2, ADM, PNPLA6, MLLT1, TRIM66, SPC24, OR51E1, CLEC17A, CYP4F3, HOMER3, SLC25A23, CYP4F2, EPHA8, CLCNKA, HSPB7, OR1M1, FUT6, TUBB4A, DENND1C, DDX49, OR7G2,
PRAMEF1, CLEC4G, CYP4F22, CD209, FCER2, NRTN, MCOLN1, MRTO4, PRAMEF22, CLEC4M, UPF1, COMP, CRB3, SLC25A41, ADGRE2, PRAMEF6, ZBTB17, ZBTB40, CAPS, ZNF333, NBPF3, NCR3LG1, ZNF358, SAXO5, MRPL17,
TRIM21, KCNN1, COPE, GDF1, CERS1, OR10H2, KHSRP, CYP4F24P, OR10H1, OR10H5, OR10H3, PRAMEF7, PRAMEF10, OR7C2, CCDC124, DDI2, UHRF1, LOC440028, OR10H4, VPS13D, LOC100507353, SRARP, ACP5, TRIM68, MIR3940,
CELA2A, LOC390877, DUS3L, OR7A17, LINC00339, SNORA68, RPL18A, JAK3, SLC5A5, BTBD10, CELA2B, CASP9, AGTRAP, SIN3B, NWD1, ADGRE3, F2RL3, GTF2F1, CALCB, B3GNT3, PRAMEF4, NDUFA11, PLA2G5, FBXO42, SWAP70,
RRAS2, RNF186, PTPRS, MIR7-3HG, OR52B4, OR7C1, LOC100130856, OR7A5, OR7A10, CLEC4GP1, MIR7-3, VMAC, SBF2-AS1, INSL3, PRAMEF11, PLA2G2E, PTH, SPATA21, DPP9, DNAJC16, AGMAT, OTUD3, DENND5A, NECAP2, MIR4747,
SAFB2, TINCR
